# Positive Regulation of Intracellular Transport (GO:0032388)

Organism: Homo sapiens
Source: Enrichr library GO Biological Process 2026
Set type: genes annotated to a Gene Ontology biological process
Resource: http://www.geneontology.org/

Genes (70):
ABCA12, ACTN2, ASPH, ATP2A1, B3GAT3, CEP131, CEP290, DAB2, DYNC1H1, DYNC1I1, DYNC1I2, DYNC1LI1, DYNC1LI2, DYNLL1, DYNLL2, DYNLRB1, DYNLRB2, DYNLT1, DYNLT3, EHD1, EHD2, EIPR1, ERGIC3, EZR, GRK2,
ICE1, KIF20B, MLC1, MSN, MTMR2, NEDD4, NF2, NUMA1, OAZ1, OAZ2, PCM1, PCNT, PDCD10, PGAP1, PLA2G4E, PLK3, PRKN, PRR5L, PTPN23, RAB21, RAB29, RDX, RIPOR1, RUFY3, RUFY4,
SAR1A, SAR1B, SEC13, SEC24A, SEC24B, SEC24C, SEC24D, SEC31A, SEC31B, SORL1, SPAG5, STK11, STRIT1, STX18, TBC1D20, TENM1, TPR, VAMP2, VPS11, ZFAND1
